# renal D-glucose absorption

Organism: Homo sapiens
Source: Gene Ontology annotations
Aspect: biological process
Evidence codes: IBA biological aspect of ancestor; IEA electronic annotation; IMP mutant phenotype; ISS sequence or structural similarity

A renal system process in which D-glucose is taken up from the collecting ducts and proximal and distal loops of the nephron. In non-mammalian species, absorption may occur in related structures.

Genes annotated directly (4):
- HNF1A (HNF1 homeobox A): involved in, IMP PMID:11269503; IEA
- SLC5A1 (solute carrier family 5 member 1): involved in, ISS; IBA
- SLC5A2 (solute carrier family 5 member 2): involved in, ISS; IBA; IEA
- SLC5A4 (solute carrier family 5 member 4): involved in, IBA

Identifier: GO:0035623
Synonyms: glucose reabsorption; nephron glucose absorption; renal glucose absorption
Parent terms: is a renal absorption; is a D-glucose transmembrane transport
